# oxidoreductase activity, acting on a sulfur group of donors, oxygen as acceptor

Organism: Bos taurus
Source: Gene Ontology annotations
Aspect: molecular function
Evidence codes: IEA electronic annotation

Catalysis of an oxidation-reduction (redox) reaction in which a sulfur-containing group acts as a hydrogen or electron donor and reduces oxygen.

Genes annotated directly (2):
- PCYOX1L (prenylcysteine oxidase 1 like): enables, IEA
- PCYOX1 (prenylcysteine oxidase 1): enables, IEA

Further genes annotated to more specific terms (9):
- P4HB (prolyl 4-hydroxylase subunit beta)
- ERO1A (endoplasmic reticulum oxidoreductase 1 alpha)
- SUOX (sulfite oxidase)
- SUMF1 (sulfatase modifying factor 1)
- QSOX2 (quiescin sulfhydryl oxidase 2)
- ERO1B (endoplasmic reticulum oxidoreductase 1 beta)
- QSOX1 (quiescin sulfhydryl oxidase 1)
- SELENBP1 (selenium binding protein 1)
- GFER (growth factor, augmenter of liver regeneration)

Identifier: GO:0016670
Synonyms: oxidoreductase activity, acting on sulphur group of donors, oxygen as acceptor
Parent terms: is a oxidoreductase activity, acting on a sulfur group of donors
Child terms with annotated genes: prenylcysteine oxidase activity (2); sulfite oxidase activity (1); thiol oxidase activity (6); methanethiol oxidase activity (1); formylglycine-generating oxidase activity (1)
